Organism: Drosophila melanogaster
Source: FlyBase metabolic pathways

Members (4):
Papss, Papst2, Prestin, sll

Pathway: 3'-phosphoadenosine 5'-phosphosulfate (paps) biosynthesis (PAPSB)
Identifier: FBgg0002058
